dynorphin receptor activity
Canis lupus familiaris, Gene Ontology annotations

Combining with a dynorphin peptide, and transmitting the signal across the membrane by activating an associated G-protein. Dynorphin is any opioid peptide that is generated by cleavage of the precursor protein prodynorphin.

Identifier: GO:0038048
Parent terms: is a G protein-coupled opioid receptor activity; is a G protein-coupled peptide receptor activity
Aspect: molecular function
Evidence codes: IEA electronic annotation

Genes annotated directly (1):
- OPRK1 (opioid receptor kappa 1): enables, IEA
